Organism: Homo sapiens
Source: miEAA, miRPathDB GO Biological process mature

microRNAs (2):
hsa-miR-185-3p, hsa-miR-762

microRNA set: positive regulation blood vessel branching
